mitochondrial DNA-directed RNA polymerase complex
Gallus gallus, Gene Ontology annotations

A DNA-directed RNA polymerase complex located in the mitochondrion. Mitochondrial RNA polymerase is composed of two subunits, a catalytic core, which resembles the enzymes from bacteriophage T7 and T3, and a specificity factor required for promoter recognition, which is similar to members of the eubacterial sigma factor family. In S. cerevisiae, these are encoded by the nuclear genes RPO41 and MTF1 and the specificity factor, required for promoter recognition and initiation, is not present in the elongating form.

Identifier: GO:0034245
Synonyms: mitochondrial RNA polymerase holoenzyme complex
Parent terms: is a DNA-directed RNA polymerase complex; is a mitochondrial protein-containing complex
Aspect: cellular component
Evidence codes: IBA biological aspect of ancestor

Genes annotated directly (1):
- POLRMT (RNA polymerase mitochondrial): part of, IBA
